Organism: Rattus norvegicus
Source: MSigDB C2, Enrichment Map gene sets
Note: members projected from human orthologs

Genes (6):
- Sp3 (Sp3 transcription factor)
- Sp1 (Sp1 transcription factor)
- Rb1 (RB transcriptional corepressor 1)
- Nfya (nuclear transcription factor Y subunit alpha)
- Nfyc (nuclear transcription factor Y subunit gamma)
- Nfyb (nuclear transcription factor Y subunit beta)

Pathway: BIOCARTA_TERC_PATHWAY
